Set: MP_ABNORMAL_MINIATURE_EXCITATORY_POSTSYNAPTIC_CURRENT_FREQUENCY
Species: Mus musculus
Database: MSigDB 2026.2.Mm, Mammalian Phenotype Ontology
Description: any anomaly in the number of occurrences of miniature excitatory postsynaptic currents per unit time
Exact source: MP:0014374

Members (29):
Cadps, Kctd13, Fgf22, Eif4ebp2, Kalrn, Chmp4c, Cdh2, Bckdk, Adcy2, Jade2, Men1, C1qa, Cplx1, Ank2, Lrfn2, Lrfn3, Cdr1os, Trip12, Iqsec3, Mecp2, Cacng2, Slc17a6, Slc17a7, Hgsnat, Dact1,
Clstn3, Syngap1, Cyfip2, Cd44
